taurodontism, microdontia, and dens invaginatus
Homo sapiens, GenCC gene-disease validity submissions

Identifier: MONDO:0010740

Genes (1):
- KIF4A (kinesin family member 4A): strong (x-linked, PanelApp Australia) PMID:24812067 PMID:34346154
